# liminal part of the r8 alar plate

Organism: Mus musculus (genes given as human orthologs)
Source: Harmonizome dataset Allen Brain Atlas Adult Mouse Brain Tissue Gene Expression Profiles
Set type: tissue
Association: gene-tissue associations by differential expression of gene across tissues
Measurement: gene expression by in situ hybridization

High expression (445):
EIF4ENIF1, PUS7, MYO1A, HAL, SIGLEC9, ATP4B, TACR2, ALMS1, APH1A, ZNF511, LYSMD1, RAB32, KARS1, P2RX3, RGSL1, CDKN2D, DRC3, RNF208, TMPRSS5, CPLANE2, ZNF559-ZNF177, DOK4, TVP23A, SYCP3, GNE,
ADAM9, HAPLN1, ITGAX, PEX14, FAM169A, PRXL2B, METTL24, AANAT, NFE2L2, TRMT10A, EIF4B, RBIS, MRPL20, RADX, WDTC1, UNC93A, TAS1R3, ECSCR, HSD17B7, SLC2A6, TWNK, ACO2, HIKESHI, FANCE, DHRS7,
METTL14, MRPL58, LRRIQ3, SAMD3, RAB2B, SCAND1, CPLX1, PIP4P2, SLC15A5, PIGX, CSNK2B, MS4A6A, CAVIN1, KLRG2, PTER, KRT28, DCUN1D4, SLC39A4, ASB6, BBS7, NOD1, SMIM20, CATSPER2, HARS1, LSM3,
SLC35H1, ARL6IP6, NSUN5, PPP2R2B, ACRBP, RRP12, TIMM21, MIEN1, RBMS1, RPL35A, SLC11A2, MFSD8, GHRH, SI, MFSD6, BCKDK, STPG3, SETBP1, GPR157, GLS, SCN9A, CAPN1, ATP5IF1, RTN3, EHMT2,
GSC, TXLNG, TM2D1, ING1, DUSP28, FEZ2, MOB3C, MARF1, DCN, LSM4, DCAF15, AGFG2, SPATA9, ASPG, E2F6, FASTK, UBE2V1, TSEN54, HEBP2, REEP4, SIT1, URB2, COPS9, CYP2R1, SPINT4,
ST3GAL3, TERB2, PFN2, CCDC68, INSRR, WNT10B, CPNE1, PAQR3, ZC3HAV1L, SIAH3, TEX26, SLC4A8, RHOV, CHRM2, PTGES3, GLB1L, PAFAH1B1, ATIC, NDUFB10, HOXC6, SRPRB, ZNF519, RNF181, TMEM231, WDFY3,
TMEM147, SLC9D1, SCFD1, CYP2U1, TRIM38, PRSS41, TMEM267, IL18BP, DDX28, CDK2AP1, ATMIN, PAM16, CHRNA10, ACR, ATP6V1A, LRRC14, VTA1, GPHA2, PFDN1, MARCHF2, CDC34, PIK3CG, NAA10, VDAC3, NCCRP1,
MRPL12, POLM, ZNF24, KLHL24, NOP9, NBEAL2, SLC24A1, KCNH2, DDT, GHSR, ASIC5, RNF168, COX5A, BFSP1, WDR89, SYNCRIP, CISD3, VAC14, RARRES1, OR13A1, SOX5, GALNT12, WDFY4, FSTL1, MALL,
TBC1D2, AGPS, VEPH1, FFAR4, HEXIM1, ILRUN, MRPS21, ENGASE, FAM171A2, ARB2A, NCOA7, DYNLT2B, BTBD6, MPND, CDKL4, VPS37A, MAP1LC3A, TAS2R16, REN, UFC1, WDR81, APOA4, LIPI, SELENOO, LIMK2,
MAT1A, OSTF1, TIGD4, MRPL45, DOCK8, FMO3, PKD1L3, RGS19, SGCB, CMTM2, APOBEC4, NDUFB4, ATP23, PNPO, PARP16, ZFP1, MRPS22, GFUS, CDCP2, HLA-A, SERPINA3, AAMDC, PIGZ, BCL7B, MRPL39,
ADAMDEC1, SUDS3, EIF2S3, DNMT3A, SLC35B1, WFIKKN1, ZNF444, HECTD1, ARL14EPL, TAS2R1, MSH2, TOPBP1, FGFR1, SEC14L4, TRAPPC2L, FZD8, SNURF, SNX8, MAP1B, GIP, OCIAD1, FAM90A1, SLC16A6, HMX1, CFDP1,
CLCN6, BACC1, PAQR7, LRP3, LRSAM1, MCC, ANKRD35, MRAP2, C5orf47, CD151, TAT, HOXC10, SYK, SVIP, COL14A1, IL21R, XKR9, LRRC30, PBRM1, GSTZ1, ABCA7, PILRB, CBLIF, FBXO31, ARAP3,
KIF26B, SLC9A8, MTRES1, SLC10A1, GPR108, CABLES2, PCYOX1, IHH, GPR18, ASTE1, MPZ, BLMH, DUSP22, PCBP3, CCT8L2, B4GALT5, MYH13, SLC27A4, IL12RB1, PLAAT5, HAUS1, MYB, NR2C2AP, OAS1, TM9SF2,
ETV3, GOLT1A, TRIM35, EPC2, TYW2, GARIN2, GDI2, NFX1, EP400, GPT, DIPK1A, BFAR, ANXA4, LIPE, CUEDC2, GZMH, MIDEAS, RPS19BP1, MAP3K11, PTH1R, FGF20, MBNL1, RBCK1, SLBP, MOAP1,
ACSL6, MTIF3, ACTR1A, SART3, MYO1G, HSPB2, SLC26A6, IL17F, VAMP5, TCF19, PAIP2B, DCDC1, ANKRD49, ZNF2, TK1, PFDN2, CMAS, LSM1, COX11, TTC9, CISD2, TPRG1L, GPR63, SOWAHD, STAT1,
DET1, SLC6A14, DAD1, IQCH, SLC44A3, IPO8, RNMT, ELOVL2, MTF1, SCARB1, DDX27, RCSD1, SLC60A2, PCDHB2, VPS37B, OAZ2, SMIM1, RGS10, LGALS1, PNKD, MAB21L3, MYBL2, FGF18, SYNRG, UTS2B,
PRELID3A, RAB7B, EHD4, UBE2N, COL13A1, KLC2, CCDC83, MICU3, WNT2B, ATOX1, BCAS3, ADAMTS3, CUL4A, MAFG, COMMD9, ELMOD2, ANGPTL6, NKRF, MED23, COPS3, GPR183, PDILT, EXOSC1, ELAC2, KHK,
PRKAB1, INSR, WNT8B, TIRAP, APLP1, UFSP2, SIGMAR1, CDX2, VPS53, SH3TC1, CCDC32, NRF1, ADAM19, QTRT2, MYC, RALBP1, LCOR, ACLY, KLHL40, BDKRB2

Low expression (445):
PTK2, C10orf53, SAXO5, NSMCE4A, UGT2A2, SRPX2, LYG2, CPXM2, DGKZ, CHAC2, RTL6, FBXL7, TAB2, UGT2B17, DOCK5, ZNF334, RSPH14, ANKK1, OXGR1, CNTROB, HACL2, NCF2, FXR2, MTMR4, RSBN1,
ZDHHC23, MMP28, RMI1, RICTOR, MYNN, SEMA4C, SVBP, C9orf152, RNASE12, ALG3, SLC39A1, ILK, PRDM9, MAN1A2, TGS1, NR2F1, PRSS33, ZNF717, PDX1, IFT38, IDO2, TSPYL1, CRIP3, SLC23A1, KMT5B,
KATNAL1, TBC1D20, NME7, TLL1, MAST3, C1QC, EGFL7, METTL8, FOXH1, PSMG3, IFRD2, SQOR, COCH, ACOX1, CXorf66, PAX3, LEFTY2, HEPHL1, TCEANC, CTSC, SASH3, EGFR, RHOBTB2, CCN5, DNASE1L3,
OR9A2, APIP, GPR3, CPSF7, MMP10, SYNE2, ECT2, CFB, ARFGAP3, MPPED2, TTC8, NIPAL2, OR5J2, SLC6A20, TMEM245, TEX38, SH3KBP1, ZBTB33, C1QA, API5, SNAI1, WLS, ANO1, ANAPC16, UNC79,
SDCCAG8, CHD3, ELAPOR1, PPFIBP1, SLC25A35, NOX4, IL22RA1, AQP3, MPV17L2, APPL2, SRSF7, FNDC8, HOATZ, EEF1G, IFITM5, LSR, EFCAB5, CYP2C9, TMEM168, TMEM17, RPE65, XRCC2, TJP2, CCNJ, SULF2,
NAA35, MFNG, MMP14, BANP, POMGNT1, OCM, CLEC4M, WDR38, TMEM82, TOLLIP, CILK1, GRK3, MOV10, ZC3H10, ZNF267, LTBP1, AGBL5, DDX3X, FAM47A, TUBGCP5, KLRG1, IFITM3, SLC51B, ZNF471, SPATA2,
DPEP2, RNF135, PTPDC1, CCNYL1, OR4D6, NOL4L, VPS37D, KLK10, GALM, SUCO, LRWD1, APOLD1, DPY19L3, EPS8L2, PCDHGC3, STAT6, KDM5B, ELMO2, GUCY2C, PDCD1, EXOSC10, PTGER3, SPMAP1, WDR26, EIF4EBP1,
C5orf46, PGLYRP1, RPL11, DNAJC4, CLMN, UBQLNL, CREG1, ZNF664, PCDHA7, OR4B1, SP3, CYYR1, MACROH2A1, POP1, NUCKS1, ESAM, KCNK15, KIF16B, OR56A3, DGAT2, ITGB8, NDEL1, RLN1, GPX8, SELL,
FAM234B, YTHDF3, RNF24, AMMECR1L, CCBE1, SENP2, USP2, VPS52, PPEF1, SMOX, MYOD1, ARIH2, GAMT, CDH12, DNMBP, MYT1L, ADGRD1, GPRC5C, CNPY4, PTBP1, SOX18, SNX24, FAM107A, MYOG, BTBD7,
NFKBIL1, BRMS1, ADNP2, VGLL2, TFCP2L1, EPB41L2, SLC22A1, SYBU, LIMS2, CHRNA9, NT5C2, ARAF, HMG20A, LACC1, CHMP6, ARID4A, VOPP1, FBXO4, SNX15, RIPK2, QSOX2, C7orf25, TAF3, PTPRN2, RP1L1,
ZFP28, SRSF6, GKN1, LANCL3, ZBTB11, ATF7IP, IL17RE, NCBP3, UGT2A1, GPR132, PTGIS, ZNF648, PCDHGA8, CDK17, GTPBP10, C7, YPEL1, IL12A, SLC11A1, SMARCC2, CEMIP, CLDN18, SETDB1, CYP7B1, KCNJ9,
MADD, LZIC, MDM4, ARHGEF5, ASPN, LYG1, ITGBL1, GRAP, LRRC8B, SPINK1, ADGRA1, SPCS1, TRMT2A, RAI14, MMP12, PROCR, CUL1, PMM2, TPM3, OR10W1, SHISA2, TBC1D13, DNAAF3, IFT57, IQGAP2,
PNPLA1, SLC1A2, ECRG4, NYX, RPGR, PLTP, MRGPRX4, INPP1, B3GAT1, CTSG, UBP1, AP3D1, MIS12, TAFA3, DOT1L, MORC4, FSHR, PISD, SELENOW, TEX9, ANTXR1, TAFA2, COQ8A, TRIM55, MS4A2,
DCLRE1C, LRRC38, PSD2, CTDSP2, KAT2A, XPO1, TDP1, RELL1, ITPA, WHR1, SHANK2, TRAM1, ZNF365, APOF, ZNF565, SACK1C, NHLH2, CTSA, SAR1A, C1orf174, TNNT1, CYP11A1, CHRDL1, SBDS, PCK1,
LOC102723903, TMEM63C, SIKE1, PPP1R15B, SLC6A1, MND1, OSBPL11, SPG21, OAF, VMAC, DUSP23, ABHD13, NECTIN2, ARHGAP28, MFGE8, ALDH6A1, TRIP11, CA7, UPP1, SYS1, ZNF397, SLC30A1, H2BC17, MRPS17, MCRIP1,
PRR14, VTN, CBX7, ATPSCKMT, NCOA1, SENP3, CYC1, SLC46A2, IDE, HSPG2, APH1B, MCFD2, DAPK2, PSMC3IP, RNF212, PIP5K1A, TCP11X2, PPRC1, KREMEN1, PKM, PLAGL1, CLPS, VAX1, NTF3, BBS9,
PDE10A, CDC23, TBC1D10A, KLF15, TCTN2, CCL5, CTSF, SAP30BP, SEC61A1, CDON, PDE5A, OR13J1, FBXO25, ITCH, LAG3, COLGALT1, PRKRIP1, CNOT6L, CNOT9, PIGN, STUM, LNX2, TM4SF20, FCSK, CYBA,
CTNNB1, WNT2, LRRC3B, TMED7, ZNF280B, UPB1, EVC, WWTR1, JPH2, NEDD8, ATXN7L1, DEUP1, RIN1, PPAT, DYNLRB2, GJC1, CSRNP3, SPIC, VLDLR, EDNRA
